Gene signatures from one study
Organism: Homo sapiens
Source: MSigDB 2026.2.Hs, chemical and genetic perturbations

6 genes: SOX2, NOTCH3, NTS, HHEX, HMGA2, OR51E1
These are: Genes down-regulated in A549GARS cells (lung cancer) resistant to the geldanamycin and 17-AAG. Source: Table 1S: Mean Difference (log2) < 0.
Set name: MCCOLLUM_GELDANAMYCIN_RESISTANCE_DN

10 genes: CDA, CDH11, FOXN3, MCC, PMCH, SEMA3F, SLC16A7, SMPD1, ST6GALNAC1, SULF2
These are: Genes up-regulated in A549GARS cells (lung cancer) resistant to the geldanamycin and 17-AAG. Source: Table 1S: Mean Difference (log2) > 0.
Set name: MCCOLLUM_GELDANAMYCIN_RESISTANCE_UP

Publication: McCollum AK et al., PMID 18794130
Abstract: Despite studies that show the antitumor activity of Hsp90 inhibitors, such as geldanamycin (GA) and its derivative 17-allylamino-demethoxygeldanamycin (17-AAG), recent reports indicate that these inhibitors lack significant single-agent clinical activity. Resistance to Hsp90 inhibitors has been previously linked to expression of P-glycoprotein (P-gp) and the multidrug resistant (MDR) phenotype. However, the stress response induced by GA treatment can also cause resistance to Hsp90-targeted therapy. Therefore, we chose to further investigate the relative importance of P-gp and the stress response in 17-AAG resistance. Colony-forming assays revealed that high expression of P-gp could increase the 17-AAG IC(50) 6-fold in cells transfected with P-gp compared with parent cells. A549 cells selected for resistance to GA overexpressed P-gp, but verapamil did not reverse the resistance. These cells also overexpressed Hsp27, and Hsp70 was induced with 17-AAG treatment. When the GA and 17-AAG resistant cells were transfected with Hsp27 and/or Hsp70 small interfering RNA (siRNA), the 17-AAG IC(50) decreased 10-fold compared with control transfected cells. Transfection with siRNA directed against Hsp27, Hsp70, or Hsp27 and Hsp70 also increased sensitivity to EC78, a purine scaffold-based Hsp90 inhibitor that is not a P-gp substrate. We conclude that P-gp may contribute, in part, to resistance to 17-AAG, but induction of stress response proteins, such as Hsp27 and Hsp70, by Hsp90-targeted therapy plays a larger role. Taken together, our results indicate that targeting of Hsp27 and Hsp70 should be exploited to increase the clinical efficacy of Hsp90-directed therapy.
